# MAX A549 HG19

Organism: Homo sapiens
Source: ChEA3, ENCODE ChIP-seq library
Content: genes bound by the factor in one ENCODE ChIP-seq experiment

Putative targets (2869):
AAMP, AARS2, AASDH, AATF, ABCA1, ABCA17P, ABCA5, ABCB8, ABCB9, ABCC2, ABCC4, ABCF2, ABCG2, ABHD1, ABHD10, ABHD11, ABHD12, ABHD17A, ABHD2, ABHD5, ABITRAM, ABLIM3, ABR, ABRAXAS2, ABT1,
ACAA1, ACAD10, ACAD9, ACADS, ACADSB, ACAP2, ACBD7, ACCS, ACER2, ACER3, ACOT13, ACOT7, ACOT8, ACOT9, ACOX3, ACP2, ACSF3, ACSL3, ACSM3, ACTL6A, ACTL8, ACTN1, ACTN2, ACTN4, ACTR10,
ACTR1A, ACTR2, ACTR3, ADA, ADAMTS12, ADAT3, ADGRA2, ADK, ADRB2, ADSS2, AEN, AFF4, AFG1L, AFG2A, AFG3L1P, AGBL4, AGFG2, AGGF1, AGK, AGPAT4, AGPS, AGTRAP, AIFM1, AIMP2, AK1,
AKAP10, AKAP17A, AKAP8L, AKAP9, AKIRIN2, AKR1A1, AKR1B1, AKR1B15, AKT2, ALAD, ALAS1, ALCAM, ALDH18A1, ALDH1A3, ALDH3B1, ALDH4A1, ALDH9A1, ALDOA, ALG10, ALG10B, ALG12, ALG14, ALG5, ALG6, ALG8,
ALKBH1, ALKBH3, AMACR, AMDHD1, AMDHD2, AMER1, AMN1, AMPD2, ANAPC2, ANAPC7, ANK2, ANKEF1, ANKHD1, ANKHD1-EIF4EBP3, ANKRA2, ANKRD12, ANKRD13C-DT, ANKRD16, ANKRD18DP, ANKRD26, ANKRD31, ANKRD34A, ANKRD50, ANKRD54, ANKRD63,
ANO5, ANP32B, ANTKMT, ANTXR1, ANXA1, ANXA6, AP1AR, AP1B1, AP1M1, AP2A2, AP2M1, AP3B1, AP3B2, AP3M2, AP3S1, APBB2, APC, APEH, APEX1, APH1B, API5, APIP, APLF, APOBEC3B, APOH,
APOO, APOOL, APPL1, AQR, ARAP1, ARCN1, AREL1, ARFGAP1, ARFGAP3, ARFGEF1, ARFIP1, ARFRP1, ARG2, ARHGAP11A, ARHGAP12, ARHGAP18, ARHGAP24, ARHGAP44, ARHGEF18, ARHGEF28, ARHGEF37, ARL2BP, ARL3, ARL5A, ARL6IP1,
ARL8B, ARMC1, ARMC2, ARMC9, ARMCX3, ARMCX5-GPRASP2, ARMCX6, ARNT, ARNT2, ARPC1A, ARPC5, ARRDC2, ARRDC3, ARRDC4, ARSK, ART5, ARV1, ARX, ASAH2B, ASB3, ASCC2, ASH2L, ASTE1, ASXL2, ATF2,
ATF6B, ATF7, ATG2B, ATG7, ATIC, ATL3, ATM, ATN1, ATOX1, ATP10D, ATP1A1-AS1, ATP1B3, ATP23, ATP5F1B, ATP5F1D, ATP5MC1, ATP5MF, ATP5MF-PTCD1, ATP5MK, ATP6AP1, ATP6V0A2, ATP6V0B, ATP6V1B2, ATP6V1C1, ATP6V1D,
ATP6V1E1, ATP6V1G1, ATP6V1H, ATRIP, ATXN2, AUH, AUP1, B3GALNT2, B3GALT4, B4GALNT1, B4GALT5, B4GALT7, B9D2, BACE2, BAG4, BAK1, BARD1, BASP1, BAX, BAZ1B, BBS1, BBS10, BBS4, BBS7, BBX,
BCAR1, BCAS2, BCAS4, BCKDHB, BCKDK, BCL2L11, BCLAF1, BCOR, BCRP2, BCS1L, BDNF-AS, BET1, BET1L, BEX2, BEX4, BIRC3, BIRC6, BLM, BLOC1S3, BLTP3B, BLZF1, BMI1, BMS1P4, BNIP3L, BOC,
BOLL, BOP1, BORCS5, BPHL, BPNT1, BRCA1, BRD3, BRD7, BRF2, BRI3, BRMS1, BRWD1, BSN-DT, BTBD2, BTBD3, BTBD9, BTD, BTF3, BTG2, BTG3, BUB1B, BUD31, C1D, C1GALT1, C1GALT1C1,
C1QBP, C1QL1, C1QL4, C1QTNF2, C1S, C2CD4C, C2CD5, CAB39L, CACNB4, CADM2, CADPS2, CAHM, CALB2, CALM1, CALM2, CALR3, CALU, CAMK1, CAPN1, CAPN7, CAPZA1, CASP2, CASP8AP2, CASTOR1, CBFA2T2,
CBLL1, CBR1, CC2D1B, CCAR2, CCBE1, CCDC12, CCDC127, CCDC13, CCDC134, CCDC138, CCDC15, CCDC159, CCDC167, CCDC180, CCDC191, CCDC24, CCDC25, CCDC28A, CCDC43, CCDC51, CCDC57, CCDC87, CCN1, CCN5, CCNB1,
CCNC, CCNG1, CCNYL1, CCP110, CCT3, CCT8, CD164, CD24, CD274, CD46, CD58, CD99P1, CDADC1, CDC123, CDC25A, CDC42, CDC42EP3, CDC6, CDC73, CDCA2, CDCA4, CDCA5, CDCA7L, CDH15, CDHR4,
CDK11A, CDK5RAP1, CDK5RAP3, CDK6, CDK9, CDKAL1, CDKL2, CDKL3, CDKN3, CDS2, CDT1, CDYL2, CEBPG, CEBPZ, CENPE, CENPH, CENPK, CENPL, CENPO, CENPU, CENPW, CEP120, CEP135, CEP162, CEP164,
CEP170, CEP192, CEP20, CEP41, CEP55, CEP57L1, CEP68, CEP83, CEP85, CERS5, CERS6, CERT1, CES2, CETN3, CFAP184, CFAP43, CFAP53, CFAP58, CFDP1, CFL1P1, CGN, CHAF1A, CHAF1B, CHCHD1, CHCHD2,
CHCHD3, CHCHD5, CHCHD6, CHD1L, CHD2, CHD8, CHD9, CHDH, CHERP, CHIC1, CHIC2, CHMP2B, CHN1, CHPF, CHRNA5, CHST11, CHTF18, CHTF8, CHTOP, CHURC1, CHURC1-FNTB, CIAO2B, CIAPIN1, CIBAR1, CILK1,
CINP, CIP2A, CISD3, CISH, CITED2, CKAP2, CKAP4, CKS1B, CLASP1, CLASP2, CLCN4, CLCN5, CLCN6, CLCN7, CLEC16A, CLIC4, CLK2, CLNS1A, CLOCK, CLTA, CLTB, CLUH, CMC1, CMC4, CMPK2,
CMTR1, CNDP2, CNIH4, CNKSR2, CNNM3, CNNM4, CNPY4, COA3, COA4, COA5, COA7, COA8, COBLL1, COG3, COIL, COLGALT1, COMMD1, COMMD2, COMMD3, COMMD3-BMI1, COMMD4, COMMD6, COMMD8, COMMD9, COPS4,
COPS6, COPS7B, COQ10B, COQ8B, COQ9, COX16, COX17, COX8A, CPAP, CPEB3, CPNE3, CPNE8, CPOX, CPSF4, CPSF7, CPT1A, CR1L, CR2, CRBN, CREBL2, CREG2, CRLF3, CRLS1, CROT, CRTC1,
CSK, CSNK1A1, CSNK1D, CSNK1G3, CSNK2A1, CSPP1, CSRP1, CSTB, CSTF3, CTDSPL2, CTHRC1, CTIF, CTNS, CTSB, CTSD, CTSF, CTSH, CTU1, CTU2, CUL2, CUL9, CUX1, CWC15, CWF19L1, CWF19L2,
CXCL3, CXCL5, CYB561A3, CYB561D2, CYB5D1, CYB5R4, CYBRD1, CYP24A1, CYP2J2, CYP2U1, CYTH2, DAD1, DARS2, DBI, DBNL, DCAF10, DCAF16, DCAF5, DCAKD, DCDC1, DCLRE1C, DCP1A, DCTD, DCTN1, DCTN6,
DCTPP1, DCXR, DDA1, DDB2, DDHD1, DDIT3, DDOST, DDX10, DDX12P, DDX17, DDX18, DDX19A, DDX19B, DDX21, DDX27, DDX31, DDX39A, DDX46, DDX47, DDX54, DDX59, DDX6, DDX60L, DEDD, DELE1,
DENND2C, DEPDC1B, DEPDC4, DESI1, DFFA, DGAT1, DGCR6, DGCR6L, DHDH, DHODH, DHRS1, DHTKD1, DHX30, DHX34, DHX37, DHX40, DHX57, DICER1, DIMT1, DIP2B, DIS3L2, DIXDC1, DKKL1, DLGAP5, DLST,
DMAP1, DMRTA2, DNA2, DNAAF1, DNAJA3, DNAJB1, DNAJB9, DNAJC1, DNAJC10, DNAJC11, DNAJC12, DNAJC24, DNAJC25, DNAJC25-GNG10, DNAJC30, DNAJC8, DNAJC9, DNAL1, DNAL4, DNLZ, DNM1L, DNM3, DNMT3A, DOCK8, DOLPP1,
DOP1A, DPF3, DPH2, DPH6, DPP3, DPY19L2, DPY19L2P4, DRG1, DRG2, DROSHA, DSEL, DSTYK, DTL, DTNBP1, DTWD1, DTWD2, DUS2, DUSP18, DUSP23, DUSP5, DVL2, DYM, DYNC2H1, DYNC2I1, DYNC2I2,
DYNLT1, DZANK1, DZIP1L, E2F4, E4F1, EAF1, EBAG9, EBPL, ECD, ECHDC3, EDA2R, EDEM2, EDEM3, EEF1A1, EEF1AKMT2, EEF1D, EEF2, EEF2K, EEFSEC, EFCAB11, EFCAB7, EFHC1, EFHD2, EFR3A, EGFR,
EGR4, EHD1, EHD2, EI24, EID2, EIF1AX, EIF1B, EIF1B-AS1, EIF2A, EIF2AK4, EIF2B1, EIF2B2, EIF2B3, EIF3A, EIF3D, EIF3E, EIF3G, EIF3H, EIF3J, EIF3K, EIF3M, EIF4A3, EIF4EBP2, EIF4EBP3, EIF4H,
EIF5, EIPR1, ELAC1, ELOC, ELOVL3, ELOVL4, ELP1, ELP4, EME1, EMG1, EML4, EMP1, ENAH, ENC1, ENDOV, ENO1-AS1, ENOSF1, ENOX2, ENTPD3-AS1, ENTPD4, ENTPD6, ENY2, EPAS1, EPB41L2, EPB41L5,
EPG5, EPHB1, EPHB4, EPHX4, EPM2AIP1, ERBB2, ERCC1, ERCC5, ERCC6L, ERGIC1, ERGIC3, ERI1, ERI2, ERI3, ERICH1, ERLEC1, ERLIN1, ERLIN2, ESCO1, ESF1, ESPL1, ESR2, ESYT2, ESYT3, ETF1,
ETFA, ETV3, EXO5, EXOC1, EXOC4, EXOC7, EXOSC2, EXOSC3, EXOSC9, EXTL3, EYA3, EYA4, EZR, FAAH, FABP5P3, FAHD2A, FAM110A, FAM110B, FAM111A, FAM114A2, FAM120C, FAM13A, FAM149B1, FAM162A, FAM171B,
FAM174B, FAM184B, FAM234A, FAM24B, FAM43A, FAM53B, FAM86C1P, FAM86HP, FAN1, FANCG, FANCI, FAR1, FARSA, FARSB, FASTKD2, FASTKD3, FASTKD4, FAT1, FAU, FBL, FBLN7, FBXL15, FBXL2, FBXO10, FBXO17,
FBXO24, FBXO28, FBXO32, FBXO46, FBXO47, FBXO7, FBXW2, FBXW8, FCF1, FCHO2, FDPS, FDX2, FECH, FEM1C, FGA, FGF13, FGF14-IT1, FGF2, FGL1, FHAD1, FHIP1B, FHIP2A, FIBCD1, FIBP, FKBP1A,
FKBP1A-SDCBP2, FKBP3, FKBPL, FKTN, FLAD1, FLNB, FLRT3, FLT3LG, FLVCR2, FNBP4, FNDC3A, FNDC3B, FNIP1, FNTA, FOXO1, FOXP2, FOXRED2, FPGS, FPGT, FPGT-TNNI3K, FRMD3, FRMD8, FRMPD1, FSIP1, FTO,
FUT4, FYCO1, FYRD1, G2E3, G3BP2, G6PC3, GAA, GABARAPL2, GADD45A, GADD45GIP1, GAK, GAL, GALE, GALNT11, GALNTL6, GALT, GAPDH, GARRE1, GATB, GATC, GBA1LP, GBA2, GCA, GCAT, GCDH,
GCNT2, GCSH, GDAP1, GDF7, GEM, GEMIN2, GEMIN7, GEN1, GET1, GFM1, GFM2, GFOD2, GFOD3P, GFRA2, GFUS, GGACT, GGCT, GGH, GGT7, GIN1, GINS2, GINS4, GJC3, GLB1, GLCCI1,
GLI4, GLIPR1L2, GLIPR2, GLOD4, GLRX, GLT8D1, GLYCTK, GM2A, GMCL1, GMFB, GNA13, GNAI3, GNB1, GNPAT, GNPTG, GOLGA7, GOLPH3, GON4L, GORAB, GOSR1, GOSR2, GOT2, GPAA1, GPAM, GPATCH3,
GPC6, GPCPD1, GPKOW, GPN3, GPR180, GPR63, GPRASP3, GPS1, GPS2, GRAMD1C, GRB2, GRPEL2, GSAP, GSR, GSTA4, GSTZ1, GTF2A1, GTF2B, GTF2E1, GTF2F2, GTF2H5, GTF3C5, GTPBP4, GTPBP8, GTSE1,
GUCY1B1, GUF1, GUSBP1, H2AX, H2AZ2, H4C13, H4C2, H6PD, HABP4, HACD1, HACE1, HAGH, HAND2, HARS1, HARS2, HAS3, HAUS3, HAUS4, HAUS5, HAUS8, HAVCR1, HBS1L, HCFC2, HEATR1, HEATR5A,
HEATR5B, HEBP1, HEBP2, HECTD2, HECTD3, HEG1, HELB, HELQ, HEMK2, HERC5, HES4, HES6, HEXA, HGSNAT, HIBADH, HIC1, HIF1AN, HIGD2A, HIGD2B, HILPDA, HINFP, HLA-E, HLF, HM13, HMGCL,
HMMR, HMOX1, HMOX2, HNRNPA1L2, HNRNPH1, HNRNPH2, HNRNPH3, HNRNPM, HNRNPR, HOMER1, HOXA1, HOXB7, HOXC13, HOXD1, HOXD10, HOXD11, HPDL, HPS1, HPSE, HRH1, HS1BP3, HS3ST3B1, HSBP1, HSCB, HSD17B10,
HSD17B11, HSF2, HSPA5, HSPA9, HTATSF1, HUS1, HYAL3, HYDIN, HYKK, IARS1, ICMT, ID1, IDI1, IDS, IER3, IER3IP1, IER5L, IFIT5, IFNAR1, IFT172, IFT25, IFT27, IFT43, IFT46, IFT56,
IFT70A, IFT81, IGFBP2, IGHMBP2, IGSF3, IK, IKBIP, IKBKB, IKZF3, IL11, IL12A, IL17RD, IL31RA, ILF2, IMP3, INO80, INO80B, INO80B-WBP1, INPP5B, INPP5F, INSL4, INTS1, INTS12, INTS5, INTS7,
INVS, IP6K2, IPO8, IPO9, IQCC, IQGAP3, IRAK3, IRF9, ISOC1, ISOC2, IST1, ITGA11, ITGAV, ITGB3BP, ITPR3, JADE1, JADE3, JAKMIP1, JDP2, JMJD1C, JPH2, JPX, JUN, JUP, KANSL2,
KARS1, KASH5, KAT2B, KAT6B, KBTBD4, KBTBD6, KCNF1, KCNK1, KCNK5, KCNN4, KCTD13, KCTD19, KCTD8, KDELR3, KDM1A, KDM5A, KIAA0040, KIAA0319, KIAA0825, KIAA1191, KIAA1328, KIAA1586, KIDINS220, KIF11, KIF15,
KIF16B, KIF18A, KIF18B, KIF20B, KIF21A, KIF22, KIF3A, KIF4A, KIZ, KLF12, KLHDC1, KLHDC3, KLHDC4, KLHL17, KLHL20, KLHL27, KLHL42, KLLN, KMT5A, KNL1, KPNA3, KRT8, KRTCAP2, KXD1, L3MBTL1,
L3MBTL2, LACTB, LACTB2, LAMB1, LAMTOR2, LARP6, LARS2, LAS1L, LATS2, LCA5, LCMT1, LDB1, LDHC, LDLRAD3, LEKR1, LEMD2, LENG1, LENG9, LEPROTL1, LETM2, LETMD1, LGALS8-AS1, LGR4, LHFPL6, LIMK2,
LIN7C, LINC00235, LINC00261, LINC00265, LINC00466, LINC00473, LINC00479, LINC00526, LINC01530, LIPT1, LITATS1, LLGL2, LLPH, LMAN2, LMAN2L, LMBRD1, LMLN, LMTK2, LOH12CR2, LPCAT4, LPIN1, LPP, LPXN, LRATD2, LRCH1,
LRIG2, LRPPRC, LRRC36, LRRC40, LRRC47, LRRC58, LRRIQ3, LRWD1, LSM10, LSM11, LSM3, LSM7, LSS, LTBP2, LTN1, LTV1, LUZP6, LY75, LY75-CD302, LYRM4, LYRM7, LZTFL1, MACROD1, MAFF, MAGEH1,
MAGOH, MAGOHB, MAK16, MANSC1, MAP1B, MAP2K6, MAP3K13, MAP3K15, MAP3K8, MAP4, MAP7D2, MAP9, MAPK14, MAPK8IP3, MAPKAP1, MAPKAPK3, MARCHF5, MARCHF7, MARS1, MARS2, MAT2B, MATCAP1, MATN3, MAU2, MCCC1,
MCM10, MCM2, MCM5, MCM8, MCMBP, MCOLN1, MCOLN3, MCPH1, MCUB, MDM4, MDN1, MECR, MED18, MED23, MED25, MED27, MED28, MED30, MED4, MED8, MELK, MESD, MET, METAP1, METAP2,
METTL13, METTL15, METTL18, METTL25B, METTL2A, METTL2B, METTL3, METTL4, METTL5, METTL6, MFAP1, MFHAS1, MFN1, MFN2, MGAT2, MGAT4B, MGST3, MICAL2, MID2, MIEF1, MIER3, MIGA1, MINK1, MIPEP, MIPOL1,
MIR100HG, MIR1539, MIR212, MIR3124, MIR3175, MIR3178, MIR3180-4, MIR3180-5, MIR3184, MIR31HG, MIR3917, MIR3928, MIR3939, MIR423, MIR4276, MIR4449, MIR4453, MIR4470, MIR4734, MIR4754, MIR4767, MIR611, MIR658, MIS18A, MIS18BP1,
MITF, MKRN1, MKRN2, MKX, MLF1, MLF2, MLNR, MLPH, MMS22L, MMUT, MOAP1, MOB3B, MOCOS, MON1B, MON2, MPHOSPH10, MPV17, MRC2, MRM3, MRPL1, MRPL11, MRPL2, MRPL20, MRPL21, MRPL22,
MRPL24, MRPL27, MRPL32, MRPL37, MRPL39, MRPL41, MRPL43, MRPL44, MRPL45P2, MRPL49, MRPL52, MRPL55, MRPS10, MRPS11, MRPS12, MRPS14, MRPS15, MRPS17, MRPS2, MRPS21, MRPS25, MRPS27, MRPS31, MRPS7, MRPS9,
MRTFB, MSANTD4, MSH2, MSMO1, MSRB1, MST1R, MSX1, MT1A, MT1X, MTARC2, MTCH2, MTCP1, MTDH, MTERF1, MTERF2, MTF2, MTFR1, MTFR2, MTHFD1, MTHFD2L, MTHFR, MTHFSD, MTIF2, MTMR14, MTMR6,
MTPN, MTRF1, MTRR, MTX3, MUL1, MXD3, MXI1, MYBBP1A, MYBL1, MYBL2, MYCBP, MYEF2, MYH14, MYL12A, MYLIP, MYNN, MYO1D, MYO1E, MYO5C, MYOF, MZT1, MZT2B, N4BP3, NAA10, NAA16,
NAA35, NAA38, NAA50, NABP2, NADK2, NAGA, NAGPA, NANS, NAP1L4, NAP1L5, NAPA, NAPB, NARS1, NARS2, NAT10, NAT9, NAXD, NAXE, NBAS, NCAM1, NCBP1, NCBP2, NCK1, NCKAP5L, NCLN,
NCOA6, NCSTN, NDC80, NDFIP1, NDUFA1, NDUFA12, NDUFA13, NDUFA2, NDUFA5, NDUFA7, NDUFAB1, NDUFAF1, NDUFAF4, NDUFB10, NDUFB5, NDUFB6, NDUFS3, NDUFS8, NDUFV1, NDUFV2, NECAP1, NECAP2, NEK7, NEK9, NELFCD,
NEMF, NENF, NET1, NFAT5, NFATC2, NFE2L1, NFE2L3, NFKB2, NFXL1, NGLY1, NHLRC1, NHP2, NHSL2, NIBAN1, NIFK, NIP7, NIPA1, NIPSNAP2, NIPSNAP3B, NISCH, NKAIN1, NKTR, NLRP14, NMB, NMD3,
NME7, NOA1, NOC2L, NOC4L, NOD1, NOL6, NOL8, NOM1, NOP53, NOP56, NOXA1, NPC2, NPHP4, NPR3, NPRL3, NPY1R, NQO1, NR2C1, NR2C2AP, NRAS, NRCAM, NRG4, NSDHL, NSG2, NSMCE1,
NSMCE3, NSUN3, NSUN5, NSUN6, NT5C3A, NT5DC1, NTAN1, NTAQ1, NTN4, NUAK2, NUB1, NUCLEOLIN, NUDCD1, NUDCD3, NUDT14, NUDT16L1, NUDT17, NUDT18, NUDT22, NUDT6, NUDT9, NUF2, NUFIP1, NUFIP2, NUP107,
NUP54, NUP58, NUP85, NUP88, NUP98, NUSAP1, NUTF2, NVL, NXF1, NXPH2, NXT1, OAF, OAS3, OAZ1, OBI1, OCEL1, OCIAD1, OCIAD2, OCRL, OGDHL, OLA1, OLFM1, OMA1, OPA1, ORC3,
ORMDL1, OS9, OSBPL5, OSBPL6, OSBPL8, OSGEP, OSGIN1, OST4, OTUD3, OTUD6B, OTUD7B, OVCA2, OVOL2, OXA1L, OXSM, OXSR1, P2RY2, P3H4, P4HA2, PABIR1, PABIR2, PACC1, PACS2, PAFAH1B2, PAG1,
PAICS, PAIP2B, PALS1, PAM16, PANK1, PANK3, PANX1, PAPOLA, PAPSS2, PAQR5, PARK7, PARL, PARN, PARP1, PARP16, PARP9, PASK, PAXBP1, PAXBP1-AS1, PBK, PCBD2, PCED1A, PCGF5, PCGF6, PCID2,
PCLAF, PCMT1, PCMTD2, PCYOX1L, PDCD2, PDCD2L, PDCD6, PDCL3, PDE12, PDE4A, PDE4DIP, PDHA1, PDIA3, PDK3, PDK4, PDLIM5, PDX1, PDXDC1, PDXK, PDZD11, PECR, PELI1, PEPD, PEX14, PEX19,
PF4, PFAS, PFDN5, PGAM5, PGAP2, PGAP3, PGBD1, PGBD2, PGBD4, PGGT1B, PGS1, PHACTR4, PHC3, PHF14, PHF20, PHF21A, PHTF2, PHYHIPL, PI4K2B, PI4KA, PIAS3, PIGC, PIGG, PIGH, PIGK,
PIGT, PIGX, PIGY, PIH1D1, PIH1D2, PIK3R3, PIP4K2C, PITPNA, PKD2L2, PKIG, PKMYT1, PKN2, PKN3, PKP2, PLA2G15, PLA2G4C, PLAAT1, PLBD2, PLCG2, PLCXD2, PLCXD3, PLEK2, PLEKHA8P1, PLEKHF1, PLEKHF2,
PLEKHH1, PLIN2, PLK4, PLLP, PLOD3, PLXNB3, PMF1, PMF1-BGLAP, PML, PMM2, PMPCB, PMS2P3, PMVK, PNN, PNRC1, POC1A, POC1B, POC1B-GALNT4, POFUT1, POFUT2, POFUT3, POGLUT1, POLA1, POLA2, POLD1,
POLD2, POLE2, POLE4, POLG, POLG2, POLI, POLR1A, POLR1C, POLR1F, POLR2A, POLR2B, POLR2C, POLR2J2, POLR2K, POLR3C, POLR3K, POLRMT, POM121, POM121C, POMT2, POP1, POP4, POP5, POPDC1, POT1,
POU4F1, PPA2, PPARD, PPARGC1B, PPFIBP1, PPHLN1, PPIB, PPIE, PPIL4, PPM1B, PPM1G, PPM1K, PPOX, PPP1R8, PPP2CB, PPP2R3C, PPP2R5E, PPP3CC, PPP5C, PQBP1, PRDM1, PRDM10, PRDX4, PREB, PRECSIT,
PRELID2, PRELID3A, PREP, PRICKLE1, PRKAA1, PRKAA2, PRKAB1, PRKAR2A, PRKCD, PRKCSH, PRKN, PRKRIP1, PRKX, PRKY, PRMT1, PRMT2, PRMT7, PRMT9, PRP4K, PRPF18, PRPF19, PRPF38B, PRPF39, PRPF6, PRPSAP2,
PRR14L, PRRC1, PRRX2, PRTFDC1, PSAT1, PSD3, PSIP1, PSKH1, PSMA1, PSMA5, PSMA6, PSMB1, PSMB7, PSMC1, PSMC3IP, PSMC5, PSMD1, PSMD4, PSMD6, PSMD7, PSME3, PSMG1, PSMG3, PSMG3-AS1, PSPH,
PTBP1, PTCD2, PTDSS2, PTEN, PTGES, PTGES3, PTK2, PTP4A1, PTPMT1, PTPN18, PTPN23, PTPN6, PTPRG, PTPRK, PTRH1, PTTG1, PUF60, PUM1, PUM3, PURB, PURPL, PUS3, PUS7L, PWP1, PXK,
PXMP4, PXT1, PYCR2, PYCR3, PYGO2, PYROXD2, QARS, QPCTL, QSER1, QSOX2, QTMAN, QTRT1, RAB11A, RAB11FIP1, RAB27B, RAB29, RAB2B, RAB32, RAB39A, RAB3IL1, RAB40B, RAB5A, RAB5B, RABEP1, RABGAP1,
RABGAP1L, RABGGTA, RABGGTB, RACGAP1, RAD1, RAD51, RAD51AP1, RAD51C, RAD54B, RAD54L, RADIL, RALA, RALGDS, RALY, RAMP2, RANBP1, RANBP2, RANBP3, RANGAP1, RANGRF, RARS1, RASGRF2, RASGRP1, RASSF2, RASSF6,
RAVER2, RBAK, RBBP6, RBBP9, RBL1, RBM14, RBM14-RBM4, RBM19, RBM33, RBM45, RBMX2, RBSN, RBX1, RCBTB1, RCC2, RCE1, RCL1, RCN1, RCN2, RDM1, RECQL, RECQL4, REEP5, REL, RELA,
RELB, RELL1, REPIN1, REPS1, REREP3, RETREG3, REXO2, RFC1, RFC3, RFC4, RFK, RFT1, RFX2, RFX5, RFXAP, RGP1, RGS16, RGS7, RGS9, RHBDD1, RHBDD2, RHEBL1, RHOB, RHOC, RHOT2,
RIBC2, RIGI, RILPL1, RIN2, RIN3, RINT1, RIOK1, RLF, RMDN3, RMI2, RMND1, RNASEH1-DT, RNASEH2A, RNASEK, RNASET2, RND3, RNF11, RNF121, RNF138P1, RNF139, RNF144A, RNF144B, RNF145, RNF150, RNF185,
RNF212, RNF216, RNF32, RNF7, RNF8, RNFT2, RNPC3, RNPS1, RNU11, ROMO1, RORB, RP2, RP9, RP9P, RPA1, RPAP2, RPE, RPF2, RPGR, RPIA, RPL10, RPL18, RPL18A, RPL19, RPL23A,
RPL23AP7, RPL27, RPL31, RPL36, RPL39, RPL7A, RPL9, RPLP0, RPN1, RPPH1, RPRD1A, RPS10, RPS10-NUDT3, RPS12, RPS16, RPS20, RPS27L, RPS28, RPS4Y1, RPS6KA5, RPS6KB1, RPS6KB2, RPS7, RPS9, RPUSD2,
RPUSD4, RRAGA, RRN3, RRP1, RRP15, RRP1B, RRP7A, RRP7BP, RSBN1, RSPH1, RSRC2, RSU1, RTCA, RTL8B, RTN1, RUBCN, RUFY1, RUVBL1, RWDD1, RWDD2A, RWDD2B, S100A11, SACK1A, SACK1D, SACK1G,
SACM1L, SAE1, SAFB2, SAMD15, SAMHD1, SAMM50, SAP18, SART1, SASH1, SAT1, SAXO6, SAYSD1, SBDSP1, SBF2, SBNO2, SCAND2P, SCAND3, SCARB2, SCFD1, SCFD2, SCML2, SCN9A, SCNM1, SCPEP1, SDAD1,
SDC2, SDCBP, SDF4, SDR42E1, SDSL, SEC13, SEC14L1, SEC22B, SEC23IP, SEC24C, SEC31A, SEC62, SEC63, SECISBP2L, SELENOS, SEMA3E, SEMA4F, SEMA6A, SENP5, SEPSECS, SEPTIN7, SEPTIN7P2, SEPTIN7P9, SERGEF, SERINC3,
SERPINB9, SERTAD1, SET, SETD1B, SETD6, SETDB1, SEZ6, SF3A1, SF3B2, SF3B5, SFI1, SGMS2, SGO2, SGSM3, SH2B1, SH2D3A, SH3BGR, SH3TC1, SHARPIN, SHBG, SHISA4, SHLD2, SHPRH, SHQ1, SIKE1,
SIRAL1, SIRT2, SIRT5, SIRT6, SIX5, SKA1, SKIC3, SKIC8, SKP1, SKP2, SLC12A4, SLC12A7, SLC16A5, SLC16A9, SLC19A1, SLC19A3, SLC20A1, SLC25A10, SLC25A16, SLC25A33, SLC25A43, SLC25A44, SLC25A46, SLC25A48, SLC25A51,
SLC25A6, SLC29A1, SLC29A3, SLC30A5, SLC30A6, SLC31A2, SLC33A2, SLC35A1, SLC35B3, SLC35G1, SLC37A3, SLC38A6, SLC38A7, SLC39A11, SLC39A9, SLC40A1, SLC44A3, SLC45A4, SLC46A1, SLC5A3, SLC5A6, SLC60A2, SLC66A1, SLC67A2, SLC68A1,
SLC6A15, SLC6A17, SLC75A1, SLC7A5, SLC7A5P1, SLC7A5P2, SLC7A6OS, SLC9A6, SLC9A8, SLC9B1, SLCO4C1, SLF1, SLFN12L, SLFN13, SLTM, SLU7, SMAD5, SMARCA4, SMARCA5, SMARCD1, SMARCD2, SMC5, SMG7-AS1, SMG8, SMIM11,
SMPD2, SMTNL2, SMU1, SMYD2, SMYD3, SMYD4, SNAPC1, SNAPC2, SNAPC3, SNHG11, SNHG12, SNHG20, SNHG7, SNHG8, SNHG9, SNIP1, SNORA17A, SNORA57, SNRNP27, SNRNP40, SNRNP48, SNRPD3, SNURF, SNX13, SNX2,
SNX22, SNX27, SNX3, SOCS1, SOCS4, SOD1, SOX9, SP3, SPAG8, SPATA24, SPATA4, SPATA7, SPC24, SPC25, SPDL1, SPEF1, SPG21, SPHK1, SPHK2, SPIDR, SPIN3, SPIN4, SPOCK1, SPPL2A, SPPL2B,
SPRY1, SPRY4, SPRYD3, SPTAN1, SPTLC1, SQLE, SQOR, SREBF2, SREK1IP1, SRF, SRFBP1, SRP19, SRP68, SRPK1, SRPRA, SRPX2, SRRM3, SRSF11, SRXN1, SSBP1, SSBP2, SSNA1, SSR1, SSR2, SSR3,
SSU72, ST13, ST3GAL6, ST6GALNAC2, STAG3L4, STARD3NL, STARD4, STARD8, STAT1, STAT6, STAU1, STEAP2, STK36, STK38, STMN1, STN1, STOM, STOML1, STOML2, STOX2, STRADB, STRAP, STX10, STX12, STX5,
STX6, STXBP1, STXBP3, STYK1, SUB1, SUCLG1, SUGT1P3, SUMF2, SUMO3, SUN1, SUN2, SUPT3H, SURF6, SUV39H1, SV2B, SVIL, SWI5, SWSAP1, SYAP1, SYCE2, SYCE3, SYCP2L, SYNJ2, SYNJ2BP, SYNJ2BP-COX16,
SYNRG, SYPL2, SYT13, SYT17, SZT2, TAB1, TACO1, TADA2A, TADA3, TAF11, TAF13, TAF1C, TAF4B, TAF5, TAF7, TAF8, TAF9B, TANGO6, TAOK3, TARS2, TASOR, TASOR2, TATDN2, TATDN3, TAX1BP3,
TBC1D10A, TBC1D15, TBC1D19, TBC1D23, TBC1D25, TBC1D7, TBC1D9, TBCB, TBCCD1, TBCE, TBCEL, TBL2, TBPL1, TBX1, TCEA1, TCEAL8, TCEAL9, TCEANC, TCTA, TDP2, TDRD12, TEKT3, TENT2, TENT5A, TEP1,
TERC, TERF2, TERT, TESMIN, TEX10, TEX22, TEX9, TFAM, TFCP2, TFIP11, TFPT, TGDS, TGFB1, TGS1, THADA, THAP11, THAP2, THAP3, THAP5, THAP6, THAP9, THBD, THOC2, THOC5, THOP1,
THSD1P1, TICAM1, TICAM2, TIGD1, TIMM10, TIMM17A, TIMMDC1, TIMP1, TINF2, TIPARP, TK1, TLCD3A, TLE3, TLN1, TM4SF1, TM7SF2, TM7SF3, TM9SF1, TM9SF3, TMCC1, TMCO6, TMED10, TMED2, TMED7, TMED7-TICAM2,
TMEM101, TMEM106B, TMEM116, TMEM120B, TMEM126A, TMEM128, TMEM129, TMEM132A, TMEM134, TMEM135, TMEM141, TMEM14C, TMEM161A, TMEM161B, TMEM169, TMEM170A, TMEM171, TMEM175, TMEM184C, TMEM185A, TMEM186, TMEM192, TMEM208, TMEM214, TMEM222,
TMEM33, TMEM35B, TMEM39A, TMEM39B, TMEM41B, TMEM43, TMEM45A, TMEM59, TMEM60, TMEM63A, TMEM67, TMEM70, TMEM72-AS1, TMEM74, TMEM79, TMEM9B, TMF1, TMX3, TNFRSF1B, TNFRSF21, TNFSF12, TNFSF12-TNFSF13, TNFSF9, TNPO2, TNS2,
TOB2P1, TOMM20L, TOMM22, TOMM34, TOMM70, TOP2A, TOPBP1, TOR1A, TOR1AIP2, TOR1B, TOR3A, TOX4, TP53TG1, TPD52L1, TPMT, TPP1, TPPP3, TPRKB, TPT1, TRA2A, TRA2B, TRADD, TRAF3, TRAIP, TRAM1,
TRAM2, TRAPPC2L, TRAPPC5, TRAPPC6B, TRIAP1, TRIM14, TRIM2, TRIM35, TRIM36, TRIM37, TRIM68, TRIP4, TRMT1, TRMT10B, TRMT13, TRMT5, TRMT61A, TRPA1, TRPC1, TRPT1, TRUB1, TRUB2, TSLIG3A, TSLIG3C, TSN,
TSPAN10, TSPAN15, TSPAN31, TSPYL2, TSPYL5, TSR2, TTC12, TTC14, TTC23L, TTC27, TTC31, TTC4, TTF1, TTI1, TTK, TTLL13, TTLL5, TTLL6, TUBA1C, TUBD1, TUBE1, TUBG1, TUBGCP3, TUBGCP6, TUFT1,
TUSC2, TUT1, TUT7, TXLNGY, TXNL1, TXNL4A, TYW1, TYW1B, U2AF1, U2AF2, UBA2, UBA52, UBA6, UBA6-DT, UBAC1, UBALD1, UBAP1, UBB, UBE2D1, UBE2D4, UBE2E1, UBE2E3, UBE2G2, UBE2I, UBE2K,
UBE2T, UBE2V1, UBE2V2, UBE2W, UBE3D, UBE4A, UBFD1, UBL7, UBLCP1, UBP1, UBQLN2, UBR1, UBXN1, UBXN8, UCHL5, UFSP2, UGGT1, UGGT2, UGT8, ULK3, UNC45A, UNC50, UNC5B, UNC93B1, UPF1,
UPF2, UPF3A, UPF3B, UQCRC1, UQCRFS1, URB2, UROS, USF2, USO1, USP10, USP13, USP14, USP21, USP25, USP30, USP45, USP49, USP8, UTP14A, UTP15, UTP18, UTP20, UTP23, UTP25, UTP3,
UTP4, VAC14, VAMP4, VASH2, VAV2, VBP1, VCF2, VCPKMT, VDR, VIRMA, VKORC1L1, VPS13C, VPS29, VPS33A, VPS33B, VPS35, VPS37B, VPS41, VPS4A, VPS50, VPS72, VTA1, VTRNA2-1, VWA8, WAPL,
WASF1, WASHC2A, WASHC2C, WASHC4, WDFY1, WDHD1, WDPCP, WDR17, WDR18, WDR24, WDR31, WDR53, WDR54, WDR55, WDR76, WDR90, WDSUB1, WDTC1, WFDC3, WFS1, WIF1, WIPF1, WNT7B, WRAP73, WT1-AS,
WWC1, WWP2, XBP1, XPNPEP1, XRCC3, XRCC5, XTBD1, XXYLT1, XYLB, XYLT2, YAE1, YBEY, YIF1B, YIPF4, YIPF5, YJU2, YKT6, YLPM1, YTHDC1, YTHDC2, YTHDF1, YTHDF3, YWHAG, ZBED3, ZBTB14,
ZBTB26, ZBTB3, ZBTB33, ZBTB40, ZBTB44, ZC2HC1A, ZC3H11A, ZC3H12A, ZC3H12D, ZC3H13, ZC3H14, ZC3H3, ZC3H7B, ZC3HC1, ZCCHC4, ZCCHC9, ZCRB1, ZDHHC16, ZDHHC21, ZDHHC24, ZDHHC4, ZDHHC8BP, ZFAND2B, ZFAND4, ZFAT,
ZFP30, ZFR, ZFYVE1, ZFYVE16, ZKSCAN3, ZKSCAN5, ZKSCAN8, ZMAT1, ZMAT4, ZMPSTE24, ZMYM5, ZMYND12, ZNF138, ZNF14, ZNF148, ZNF160, ZNF175, ZNF18, ZNF202, ZNF205, ZNF221, ZNF224, ZNF23, ZNF234, ZNF239,
ZNF256, ZNF266, ZNF271P, ZNF280A, ZNF284, ZNF286A, ZNF3, ZNF302, ZNF304, ZNF32, ZNF324, ZNF324B, ZNF326, ZNF337, ZNF343, ZNF35, ZNF354A, ZNF37A, ZNF394, ZNF395, ZNF396, ZNF397, ZNF408, ZNF420, ZNF445,
ZNF45, ZNF451, ZNF460, ZNF461, ZNF488, ZNF500, ZNF510, ZNF513, ZNF525, ZNF526, ZNF527, ZNF530, ZNF548, ZNF564, ZNF566, ZNF568, ZNF582, ZNF583, ZNF585A, ZNF585B, ZNF586, ZNF587, ZNF593, ZNF597, ZNF598,
ZNF614, ZNF619, ZNF620, ZNF621, ZNF622, ZNF628, ZNF630, ZNF641, ZNF655, ZNF670, ZNF670-ZNF695, ZNF671, ZNF684, ZNF707, ZNF708, ZNF724, ZNF74, ZNF740, ZNF749, ZNF76, ZNF766, ZNF770, ZNF771, ZNF772, ZNF773,
ZNF780B, ZNF783, ZNF79, ZNF799, ZNF805, ZNF837, ZNF843, ZNF845, ZNF883, ZNHIT1, ZNHIT2, ZNHIT3, ZPR1, ZRANB3, ZRSR2, ZSCAN12, ZSCAN16, ZSCAN21, ZSCAN9
